# KYSE510

Organism: Homo sapiens
Source: Harmonizome dataset CCLE Cell Line Gene Mutation Profiles
Set type: cell line
Association: gene-cell line associations by mutation of gene in cell line
Measurement: gene mutation by hybrid capture sequencing

disease: carcinoma, squamous cell (Cell Line Ontology, CLO_0007135)

Genes (135):
AAK1, ABCC3, ACACB, ACSL6, ADAM28, ADGRG4, AKAP6, AKAP9, ALPK1, ALS2, ARHGAP29, ASPH, ATR, AXIN2, BCL2A1, BMP4, BRCA2, BTG1, CACNB2, CCDC6, CDH1, CDK11B, CDKL3, CEP43, CHD8,
CHIC2, CIT, CLTCL1, CPAMD8, CRYBG1, CUBN, CXCR4, DACH1, DDR2, DDX10, DLC1, DNAH8, DYRK2, ECM1, EGF, EML4, EP300, EPHA6, ESR2, ETV1, F12, FANCA, FLT4, FMN2, FN1,
GH1, GRIA3, GUCY2C, GUCY2D, HASPIN, HGF, HIF1A, HNF1A, HNF1B, HSP90B1, ILK, ITGB1, ITGB6, ITPR2, KAT6B, KIT, KLK7, KMT2C, LRP1B, LRRK2, MAF, MAML1, MAML3, MAP2K5, MAP3K1,
MAP3K13, MAP3K14, MAP3K20, MAP3K5, MAP4K2, MAPK11, MAPK14, MLLT6, MSH5, MST1R, MTOR, MTUS2, MYH11, MYH9, MYLK, MYO18B, NCAM1, NCOA3, NEK3, NFIA, NIN, NPR1, NR1H2, NUP98, PAX3,
PDE4DIP, PDGFRA, PDZRN4, PGR, PIK3CA, PIK3R1, PRDM16, PREX2, PRKCA, PRKCD, PRKD1, PRKDC, PTCH1, PXDN, RAD51B, RAPGEF2, RASGRF2, RBBP8, RECQL4, RIMS2, ROS1, STK31, TBCK, TEC, TLK1,
TLK2, TMEM123, TP63, TPR, TRPS1, TTN, UBR5, UNC13C, VEGFC, ZAP70
